Organism: Mus musculus
Source: Enrichr library Allen Brain Atlas
Set type: genes expressed above or below the brain average in a brain structure
Resource: http://www.brain-map.org/

Up-regulated or higher (301):
Abhd3, Abtb2, Acadsb, Adam30, Adap2, Adgra3, Agtr2, Ak8, Ankfn1, Ano7, Anxa9, Apeh, Apol8, Aqp1, Asb17, Atad2b, Atf1, Atp11a, Atp1a4, Atp6v1g3, B3gnt7, Baz2b, Best1, Brms1, C1ORF158,
C3ORF17, C5ORF63, C7ORF55, C8ORF82, C9ORF50, Ca7, Cables2, Cad, Calcb, Card11, Card9, Cass4, Cbfb, Cblc, Ccdc126, Ccdc14, Ccdc38, Ccdc42, Ccnd3, Ccr2, Ccr3, CCT8L2, Cd2ap, Cdh15, Cdx4,
Cfap263, Cfap65, Cfl2, Cgrrf1, Chpf, Cklf, CLCA4, Clic3, Cmc1, Ccr4, Col18a1, Coq10a, CST9L, Gip, Ctnna1, Cwf19l2, Dbh, Ddt, Ddx51, Dhrs9, Dio1, Dipk1c, Dmc1, Dok7, Edn1,
Efhc2, Efs, Egflam, Elovl5, Elovl7, Emx2, Esrrb, Esrrg, F5, Fam111a, Fam98b, Fbxo40, Fbxw10, Fez2, Fitm2, Foxf1, Frat2, Fut9, Fyttd1, Gbgt1, Gemin7, Gen1, Gfer, Ggps1, Ghrl,
Gimap1-gimap5, Gjb5, Glud1, Gmppb, Gna14, Gnpda1, Gnpnat1, Golim4, Gpr119, Grin2d, Gsdmd, Gsdme, Gtf2b, Gucy2f, Hadha, Hadhb, Hars1, Has1, Hccs, Hdx, Helq, Hibch, Hif1an, Higd1b, Hmgxb4,
Dap, Il12rb2, Il6st, Ing3, Inhba, Ints2, Itga9, Itgb1bp2, Itpr2, Kazald1, Kcnj1, Kctd8, KIAA1614, Kirrel1, Sco1, Klk10, Klk14, Krtdap, Lgals1, Lgals2, Limd1, LOC101928991, Lrig3, Lrrc1, Lrrc10b,
Lrrc26, Lypd4, Mad2l1bp, Maoa, Marveld3, Mis18bp1, Mkks, Mnx1, Mrpl10, Mrpl34, Mucl3, Myadml2, Myo1d, Myo6, Myom2, Naalad2, Nalcn, Ndufc1, Nectin4, Neurog2, Ngfr, Nipal1, Nipbl, Nog, Nop10,
Nr0b2, Nup37, Ocel1, Odf1, Ogdhl, Oit3, Or8i2, Orai3, Ostn, Ovch2, Ovgp1, Pals1, Pcbd1, Pck1, Pcolce2, Pcyt1a, Pdcd2, Pde12, Pde6h, Pear1, Phox2b, Pjvk, Pla2g12a, Plau, Plcd4,
Rpa2, Pom121l2, Ppp1r3d, Ppp3cc, Ppp3r2, Pkd2, Prmt9, Prox2, Prps2, Prr15, Ptafr, Pth, Pyroxd2, Qrsl1, Rac3, Rassf6, Rbak, Rbm3, Rftn2, Rhbdd3, Rilp, Rassf4, Rlim, Rnf19a, Rpgrip1l,
Rpp14, Rpusd4, Rragb, Rxfp2, S100a1, S100a13, S100a8, Sall4, Samd4, Saxo6, Scgb3a1, Senp5, Serpina9, Sesn2, Spp1, Sgpp2, Slc10a6, Slc24a5, Slc25a13, Slc25a31, Slc31a1, Slc6a2, SLFN12L, Smad6, Smad9,
Smc1a, Socs4, Sostdc1, Spata22, Spr, Stard9, Stk24, Sumo3, Sync, Syt3, Taf6l, Tbc1d9, Tchp, Thg1l, Tifa, Timm10, Timm8a1, Tk1, Tmem207, Trim14, Trim47, Tsen15, Tspan12, Ttk, Ttc16,
Ttc23l, Ttr, Txn1, Ube2u, Ube2v2, Ubxn10, Unc45b, Unc5cl, Upp2, Wdfy2, Wdr59, Wls, Xaf1, Zbbx, Zc3h12c, Zcchc4, Zdhhc1, Zdhhc3, Zfp30, Zfp62, Zmat1, ZNF274, ZNF444, ZNF449, ZNF454,
ZNF471

Down-regulated or lower (300):
Acvr2b, Adam20, Adcy6, Adgrf1, Ankrd39, Anks4b, Ano2, Anxa13, Ap3m2, Ap4m1, Arf3, Arf6, Arl6, Arpc2, Asb15, Atxn2l, Aurka, Avpr1a, Barhl2, Bcl11a, Bdnf, Bet1, Boll, Bpifb4, Brms1l,
Bspry, Btg3, C19ORF43, C21ORF59, Ca4, Ca8, Cacna1e, Calhm5, Camk2a, Casp8ap2, Cby1, Ccdc116, Ccn4, Ccnb2, Ccnd1, Ccnj, Cd163, Cd180, Cd320, Cdca7, Cdh11, Cdk20, Cdrt4, Celsr3, Cer1,
Chrna5, Ciao3, Cldn6, Cldn7, Clrn3, Clspn, Cnga4, Cnpy4, Cntnap3, Col25a1, Col6a2, Copz2, Crabp1, Crip1, Cryl1, Csnk1e, Cwc15, Cwh43, Cxcl13, Cxcl2, Cyc1, Dapk2, Dcaf7, Dclre1b, Ddx5,
Dera, Dhfr, Dmbt1, Dpagt1, Dpf1, Dync2h1, Eftud2, Egln3, Egr1, Eif3m, Eif4enif1, Enox1, Enpp3, Hlf, Eps8l2, Erc2, Ercc8, Erp27, Erp29, Espl1, Evc, Exosc2, Fah, Farp2, Fblim1,
Fbxl16, Fcgr2b, Fhl5, Flrt3, Fmo1, Foxj2, Gabra4, Gabrb1, Galnt14, Gap43, Gask1b, Gfpt2, Gjb2, Glt6d1, Gnat2, Gnb2, Gpm6a, Gpr55, Gprasp1, Gria1, Grik5, Grm7, Gsto2, Gtf2a2, Gtf3c5,
Hacd4, Hddc3, Hpx, Hspa2, Hspb7, Htr1a, Hyal1, Ifit1bl2, Ifnar1, Igfbpl1, Il13ra1, Il1rapl1, Il34, Il4, Itga11, Itm2c, Jam2, Jph4, Kcna5, Kcnj2, Kctd4, Kdm4b, Kel, Khsrp, Klc1,
Kynu, Lctl, Lhfpl2, Lin9, Lipc, Lmo1, LOC728392, Lrrc40, Lrrc45, Ltf, Ltk, Lypd6, Lyzl4, Mansc1, Mbl2, Mcfd2, Med7, Mfsd2a, Mos, Mpzl2, Mtbp, Mthfr, Myo3b, Myocd, Nadsyn1,
Nck2, Necab2, Nectin2, Nlgn2, Nlrp2, Nme3, Nnmt, Noc2l, Nos3, Npy, Npy1r, Nr5a1, Nt5e, Nxph2, Ociad2, Or10j5, P2ry12, Pamr1, Pbk, Pcdh1, Pcdh18, Pcdha10, Pcdha11, Pcdha5, Pcdhga11,
Pcdhga12, Pde4b, Pdia3, Peli1, Ggt1, Pja2, Plac1, Plekhm3, Poglut2, Pou4f3, Ppef2, Prkar2b, Prox1, Prpf38b, Prrc2b, Pth2r, Ptpn7, Ptprt, Ptx3, Rab11fip3, Ramp1, Ramp2, Rbm4b, Rcc1l, Rcn3,
Reep2, Retreg2, Rfc4, Rfx1, Rfx3, Rims2, Ripply3, Rnf121, Rnf186, Rnf2, Rspo2, Rxfp3, Samd11, Samsn1, Satb1, Scn2b, Sectm1b, Sema4d, Sez6l, Sf3a1, Sfxn2, Sgip1, Sh3yl1, Slc35a1, Slc44a3,
Slc66a1, Slc7a7, Sltm, Snrnp70, Snrpd2, Spag5, Ssbp4, Sspn, Stom, Stx1a, Surf6, Syngr3, Syt5, Tdrkh, Tfap2d, Tgfb1i1, Tial1, Tlr9, Tmeff2, TMEM110-MUSTN1, Tmem119, Tmem59, Tmem79, Tnfsf13, Trpv1,
Tsga13, Twf2, Ube2g2, Ube2k, Ube2z, Uqcrc1, Uqcrq, Usp11, Utp15, Utp18, Vip, Vkorc1, Vps11, Vwa5a, Washc1, Wbp2nl, Wnt8a, Xrcc2, Xrcc4, Zfp667, Zmynd11, Zmynd8, ZNF3, ZNF384, ZNF780A

Gene list: mantle zone of r1Ve
